# lipid oxidation

Organism: Rattus norvegicus
Source: Gene Ontology annotations
Aspect: biological process
Evidence codes: IBA biological aspect of ancestor; IEA electronic annotation; ISO sequence orthology

The removal of one or more electrons from a lipid, with or without the concomitant removal of a proton or protons, by reaction with an electron-accepting substance, by addition of oxygen or by removal of hydrogen.

Genes annotated directly (4):
- Abcg2 (ATP binding cassette subfamily G member 2): acts upstream of or within, ISO
- Aloxe3 (arachidonate epidermal lipoxygenase 3): involved in, IEA
- Blvra (biliverdin reductase A): acts upstream of or within, ISO
- Pla2g7 (phospholipase A2 group VII): involved in, IEA; ISO

Genes annotated directly: involved in, IEA; IBA (6):
- Alox12e (arachidonate 12-lipoxygenase, epidermal)
- Alox15 (arachidonate 15-lipoxygenase)
- Alox5 (arachidonate 5-lipoxygenase)
- Alox15b (arachidonate 15-lipoxygenase, type B)
- Alox12b (arachidonate 12-lipoxygenase, 12R type)
- Alox12 (arachidonate 12-lipoxygenase, 12S type)

Further genes annotated to more specific terms (87):
Abcc9, Abcd1, Abcd2, Abcd3, Acaa1a, Acaa1b, Acaa2, Acacb, Acad11, Acad8, Acadl, Acadm, Acads, Acadsb, Acadvl, Acat1, Acox1, Acox2, Acox3, Acoxl, Adh4, Adh5, Adh7, Adipoq, Adipor1,
Aldh1l2, Auh, Bdh2, C1qtnf9, Cd36, Cd36l1, Cp, Cpt1a, Cpt1b, Cpt2, Crat, Crot, Cygb, Cyp4b1, Cyp4f18, Cyp4v3, Decr1, Ech1, Echdc1, Echdc2, Echs1, Eci1, Eci2, Ehhadh, Etfa,
Etfb, Etfdh, Fabp1, Fabp3, Gcdh, Hacl1, Hacl2, Hadh, Hadha, Hadhb, Hao1, Hao2, Hsd17b10, Hsd17b4, Ivd, Lep, LOC134486712, Mapk14, Mlycd, Mtln, Pex13, Pex2, Pex5, Pex7, Phyh,
Podn, Por, Ppara, Ppard, Pparg, Ppargc1a, Prkaa1, Samd1, Scp2, Sesn2, Slc25a17, Slc27a2

Identifier: GO:0034440
Parent terms: is a lipid modification
Child terms with annotated genes: fatty acid oxidation (88); lipoprotein lipid oxidation (1)
